# MP (AT1G19850)

Organism: Arabidopsis thaliana
Source: AGRIS AtRegNet

Confirmed direct targets, PMID 25533953 (1):
- VND7 (vascular related NAC-domain protein 7)
